# Poisoning by other anti-infectives

Organism: Homo sapiens
Source: Enrichr library PheWeb 2019
Set type: genes mapped to variants associated with a trait
Resource: http://pheweb.sph.umich.edu/

Genes (25):
- UCK1 (uridine-cytidine kinase 1)
- C5orf46 (chromosome 5 open reading frame 46)
- RIMBP2 (RIMS binding protein 2)
- NEDD4L (NEDD4 like E3 ubiquitin protein ligase)
- NPAP1 (nuclear pore associated protein 1)
- LINC02898 (long independently transcribed non-coding RNA 2898)
- KLHL4 (kelch like family member 4)
- KIF2A (kinesin family member 2A)
- DDB1 (damage specific DNA binding protein 1)
- RP11-497E19.2
- LDLRAP1 (low density lipoprotein receptor adaptor protein 1)
- POU3F3 (POU class 3 homeobox 3)
- ISL1 (ISL LIM homeobox 1)
- DYRK2 (dual specificity tyrosine phosphorylation regulated kinase 2)
- SAXO4 (stabilizer of axonemal microtubules 4)
- BCL2L10 (BCL2 like 10)
- MSR1 (macrophage scavenger receptor 1)
- CCZ1B (CCZ1B vacuolar protein trafficking and biogenesis associated)
- HK2 (hexokinase 2)
- GC (GC vitamin D binding protein)
- RAPGEF1 (Rap guanine nucleotide exchange factor 1)
- MAPK6 (mitogen-activated protein kinase 6)
- RP11-286N22.8
- ME3 (malic enzyme 3)
- SCGB3A2 (secretoglobin family 3A member 2)
